Organism: Caenorhabditis elegans
Source: Gene Ontology annotations
Aspect: biological process
Evidence codes: IMP mutant phenotype

Genes annotated directly (1):
- evl-20 (ADP-ribosylation factor-like protein 2): involved in, IMP PMID:12015966; IMP PMID:15576487

GO term: cortical microtubule organization
A process that is carried out at the cellular level which results in the assembly, arrangement of constituent parts, or disassembly of structures formed of microtubules and associated proteins in the cell cortex, i.e. just beneath the plasma membrane of a cell.
Identifier: GO:0043622
Synonyms: cortical microtubule cytoskeleton organization; cortical microtubule organisation
Parent terms: is a cortical cytoskeleton organization; is a cytoplasmic microtubule organization
